# hereditary spastic paraplegia 81

Organism: Drosophila melanogaster
Source: Alliance of Genome Resources disease annotations
Evidence codes: IEA electronic annotation

A hereditary spastic paraplegia characterized by onset in infancy, delayed motor development, progressive spasticity, and other neurologic impairments that has material basis in homozygous or compound heterozygous mutation in the SELENOI gene on chromosome 2p23.3.

Associated genes (2):
- CG7149 (uncharacterized protein): implicated via orthology, IEA based on SELENOI (Hsa)
- CG33116 (uncharacterized protein): implicated via orthology, IEA based on SELENOI (Hsa)

Identifier: DOID:0112349
Synonyms: autosomal recessive complex spastic paraplegia due to Kennedy pathway dysfunction; autosomal recessive complex SPG due to Kennedy pathway dysfunction; SELENOI-RELATED CONDITION; spastic paraplegia 81 autosomal recessive; SPG81
Parent terms: is a autosomal recessive disease; is a hereditary spastic paraplegia
